neurotransmitter receptor activity
Sus scrofa, Gene Ontology annotations

Combining with a neurotransmitter and transmitting the signal to initiate a change in cell activity.

Identifier: GO:0030594
Parent terms: is a signaling receptor activity
Child terms with annotated genes: transmitter-gated channel activity (56); postsynaptic neurotransmitter receptor activity (26); G protein-coupled neurotransmitter receptor activity (13)
Aspect: molecular function
Evidence codes: IBA biological aspect of ancestor; IEA electronic annotation

Genes annotated directly (2):
- LOC100512810 (acetylcholine receptor subunit epsilon): enables, IEA
- P2RY11 (purinergic receptor P2Y11): enables, IEA; IBA

Genes annotated directly: enables, IBA (14):
HTR1F HRH2 LOC100154782 HTR2A HTR2B HTR1D DRD1 HTR6 HTR2C HTR1E HRH3 HTR1B DRD4 HTR7

Further genes annotated to more specific terms (71):
- GRIN2B (glutamate ionotropic receptor NMDA type subunit 2B)
- DRD2 (dopamine receptor D2)
- GABRG2 (gamma-aminobutyric acid type A receptor subunit gamma2)
- GLRA1 (glycine receptor alpha 1)
- GRIN3A (glutamate ionotropic receptor NMDA type subunit 3A)
- DRD3 (dopamine receptor D3)
- ADRB1 (adrenoceptor beta 1)
- GABRP (gamma-aminobutyric acid type A receptor subunit pi)
- GRIA1 (glutamate ionotropic receptor AMPA type subunit 1)
- CHRNA10 (cholinergic receptor nicotinic alpha 10 subunit)
- LOC100525376 (glycine receptor subunit alpha-4)
- CHRM4 (cholinergic receptor muscarinic 4)
- ANXA9 (annexin A9)
- CHRM3 (cholinergic receptor muscarinic 3)
- CHRM1 (cholinergic receptor muscarinic 1)
- GRIN2D (glutamate ionotropic receptor NMDA type subunit 2D)
- GRM1 (glutamate metabotropic receptor 1)
- CHRNB2 (cholinergic receptor nicotinic beta 2 subunit)
- GRIN3B (glutamate ionotropic receptor NMDA type subunit 3B)
- GABRG3 (gamma-aminobutyric acid type A receptor subunit gamma3)
- GRIN1 (glutamate ionotropic receptor NMDA type subunit 1)
- GRIN2A (glutamate ionotropic receptor NMDA type subunit 2A)
- GABBR1 (gamma-aminobutyric acid type B receptor subunit 1)
- LOC100156142 (5-hydroxytryptamine receptor 3C-like)
- GABRA3 (gamma-aminobutyric acid type A receptor subunit alpha3)
- CHRNA3 (cholinergic receptor nicotinic alpha 3 subunit)
- KCTD12 (potassium channel tetramerization domain containing 12)
- KCTD16 (potassium channel tetramerization domain containing 16)
- GABRG1 (gamma-aminobutyric acid type A receptor subunit gamma1)
- CHRM2 (cholinergic receptor muscarinic 2)
- HTR3C
- KCTD8 (potassium channel tetramerization domain containing 8)
- CHRNG (cholinergic receptor nicotinic gamma subunit)
- CHRNA2 (cholinergic receptor nicotinic alpha 2 subunit)
- CHRND (cholinergic receptor nicotinic delta subunit)
- GRID2 (glutamate ionotropic receptor delta type subunit 2)
- GRID1 (glutamate ionotropic receptor delta type subunit 1)
- GRIN2C (glutamate ionotropic receptor NMDA type subunit 2C)
- CHRNA9 (cholinergic receptor nicotinic alpha 9 subunit)
- CHRNA5 (cholinergic receptor nicotinic alpha 5 subunit)
- CHRNA7 (cholinergic receptor nicotinic alpha 7 subunit)
- GABRR2 (gamma-aminobutyric acid type A receptor subunit rho2)
- GABRR3 (gamma-aminobutyric acid type A receptor subunit rho3)
- CHRM5 (cholinergic receptor muscarinic 5)
- DRD5 (dopamine receptor D5)
- CHRNB3 (cholinergic receptor nicotinic beta 3 subunit)
- GRIK2 (glutamate ionotropic receptor kainate type subunit 2)
- GLRA2 (glycine receptor alpha 2)
- GABRA5 (gamma-aminobutyric acid type A receptor subunit alpha5)
- HTR3B (5-hydroxytryptamine receptor 3B)
- GABRR1 (gamma-aminobutyric acid type A receptor subunit rho1)
- GPR158 (G protein-coupled receptor 158)
- GABRB1 (gamma-aminobutyric acid type A receptor subunit beta1)
- CHRNA6 (cholinergic receptor nicotinic alpha 6 subunit)
- CHRNA1 (cholinergic receptor nicotinic alpha 1 subunit)
- CHRNA4 (cholinergic receptor nicotinic alpha 4 subunit)
- CHRNB1 (cholinergic receptor nicotinic beta 1 subunit)
- GABRQ (gamma-aminobutyric acid type A receptor subunit theta)
- GABRA1 (gamma-aminobutyric acid type A receptor subunit alpha1)
- GLRA3 (glycine receptor alpha 3)
- GRIK5 (glutamate ionotropic receptor kainate type subunit 5)
- GRIA2 (glutamate ionotropic receptor AMPA type subunit 2)
- GABRA4 (gamma-aminobutyric acid type A receptor subunit alpha4)
- GABRE (gamma-aminobutyric acid type A receptor subunit epsilon)
- GABRB3 (gamma-aminobutyric acid type A receptor subunit beta3)
- HTR3A (5-hydroxytryptamine receptor 3A)
- GABRA6 (gamma-aminobutyric acid type A receptor subunit alpha6)
- GRIK3 (glutamate ionotropic receptor kainate type subunit 3)
- GRIA4 (glutamate ionotropic receptor AMPA type subunit 4)
- GRIA3 (glutamate ionotropic receptor AMPA type subunit 3)
- A0A287A3M1
